Organism: Schizosaccharomyces pombe
Source: Gene Ontology annotations
Aspect: biological process
Evidence codes: IMP mutant phenotype

Genes annotated directly (1):
- rgf3 (RhoGEF for Rho1, Rgf3): involved in, IMP PMID:16291723

Further genes annotated to more specific terms (11):
scd1, cdc7, sid2, rga7, pdk1, spg1, rho1, cdc11, cdc2, etd1, ppb1

GO term: regulation of mitotic division septum assembly
Any process that modulates the frequency, rate or extent of mitotic division septum formation. Division septum formation is the assembly and arrangement of a septum that spans the plasma membrane interface between progeny cells following cytokinesis.
Identifier: GO:0140279
Synonyms: regulation of division septum formation involved in mitotic cell cycle; regulation of formation of division septum involved in mitotic cell cycle
Parent terms: is a regulation of division septum assembly; is a regulation of mitotic cytokinetic process
Regulates: regulates mitotic division septum assembly
Child terms with annotated genes: negative regulation of mitotic division septum assembly (1); positive regulation of mitotic division septum assembly (9); regulation of primary cell septum biogenesis (4)
